Organism: Homo sapiens
Source: Harmonizome
Protein-protein interactions from low-throughput or high-throughput studies aggregated by Pathway Commons from the following databases: Reactome, NCI Pathways, PhosphoSite, HumanCyc, HPRD, PANTHER, DIP, BioGRID, IntAct, BIND, Transfac, MiRTarBase, Drugbank, Recon X, Comparative Toxicogenomics Database, and KEGG

ZSCAN21: BRCA1, SCAND1, UBC
  zinc finger and SCAN domain containing 21.  (NCBI Entrez Gene Database, 7589)
PDILT: ERO1A
  protein disulfide isomerase-like, testis expressed.  (NCBI Entrez Gene Database, 204474)
ACSS3: HNF4A, LEFTY2, ONECUT1
  acyl-CoA synthetase short-chain family member 3.  (NCBI Entrez Gene Database, 79611)
SYPL2: UBC
  synaptophysin-like 2.  (NCBI Entrez Gene Database, 284612)
ACTL8: UBC
  actin-like 8.  (NCBI Entrez Gene Database, 81569)
SHF: PDGFRA
  Src homology 2 domain containing F.  (NCBI Entrez Gene Database, 90525)
EXD2: NEDD8, SUMO1, UBC
  exonuclease 3'-5' domain containing 2.  (NCBI Entrez Gene Database, 55218)
FUT4: CR1, ISG15, ITGB2, SELP
  fucosyltransferase 4 (alpha (1,3) fucosyltransferase, myeloid-specific). The product of this gene transfers fucose to N-acetyllactosamine polysaccharides to generate fucosylated carbohydrate structures. It catalyzes the synthesis of the non-sialylated antigen, Lewis x (CD15). [provided by RefSeq, Jan 2009] (NCBI Entrez Gene Database, 2526)
NMS: NMUR1
  neuromedin S.  (NCBI Entrez Gene Database, 129521)
DPT: BAG6, DCN, LOX, TGFB1
  dermatopontin. Dermatopontin is an extracellular matrix protein with possible functions in cell-matrix interactions and matrix assembly. The protein is found in various tissues and many of its tyrosine residues are sulphated. Dermatopontin is postulated to modify the behavior of TGF-beta through interaction with decorin. [provided by RefSeq, Jul 2008] (NCBI Entrez Gene Database, 1805)
OSR2: ELAVL1, LIMS1
  odd-skipped related transciption factor 2. OSR2 is a mammalian homolog of the Drosophila odd-skipped family of transcription factors (Lan et al., 2004 [PubMed 15175245]).[supplied by OMIM, Mar 2008] (NCBI Entrez Gene Database, 116039)
HRASLS5: APP
  HRAS-like suppressor family, member 5.  (NCBI Entrez Gene Database, 117245)
ICOSLG: ICOS
  inducible T-cell co-stimulator ligand.  (NCBI Entrez Gene Database, 23308)
DAAM2: MDM2
  dishevelled associated activator of morphogenesis 2.  (NCBI Entrez Gene Database, 23500)
CIDEB: CIDEA, DFFA, DFFB
  cell death-inducing DFFA-like effector b.  (NCBI Entrez Gene Database, 27141)
DPYS: DPYSL5
  dihydropyrimidinase. Dihydropyrimidinase catalyzes the conversion of 5,6-dihydrouracil to 3-ureidopropionate in pyrimidine metabolism. Dihydropyrimidinase is expressed at a high level in liver and kidney as a major 2.5-kb transcript and a minor 3.8-kb transcript. Defects in the DPYS gene are linked to dihydropyrimidinuria. [provided by RefSeq, Jul 2008] (NCBI Entrez Gene Database, 1807)
DACT3: NRF1
  dishevelled-binding antagonist of beta-catenin 3.  (NCBI Entrez Gene Database, 147906)
SPATA13: CDC42, KHDRBS1, RAC1
  spermatogenesis associated 13.  (NCBI Entrez Gene Database, 221178)
BPI: PRSS2
  bactericidal/permeability-increasing protein. This gene encodes a lipopolysaccharide binding protein. It is associated with human neutrophil granules and has antimicrobial activity against gram-negative organisms. [provided by RefSeq, Nov 2014] (NCBI Entrez Gene Database, 671)
ZFAND4: TFAP2C
  zinc finger, AN1-type domain 4.  (NCBI Entrez Gene Database, 93550)
PDCL2: YWHAB
  phosducin-like 2. This gene encodes a member of the phosducin-like protein family and is a putative modulator of heterotrimeric G proteins. The protein shares extensive amino acid sequence homology with phosducin. Members of the phosducin-like protein family have been shown to bind to the beta-gamma subunits of G proteins. [provided by RefSeq, Jul 2008] (NCBI Entrez Gene Database, 132954)
NGDN: RNF2, SUMO2, SUZ12, UBC
  neuroguidin, EIF4E binding protein. Neuroguidin is an EIF4E (MIM 133440)-binding protein that interacts with CPEB (MIM 607342) and functions as a translational regulatory protein during development of the vertebrate nervous system (Jung et al., 2006 [PubMed 16705177]).[supplied by OMIM, Mar 2008] (NCBI Entrez Gene Database, 25983)
GPATCH2L: KDM1A, PRMT1, PRMT8, SUV39H1, TULP3
  G patch domain containing 2-like.  (NCBI Entrez Gene Database, 55668)
ZMAT4: APP, HECW2, SRPK2
  zinc finger, matrin-type 4.  (NCBI Entrez Gene Database, 79698)
VGLL3: KDM5B
  vestigial-like family member 3.  (NCBI Entrez Gene Database, 389136)
PLVAP: NRP1
  plasmalemma vesicle associated protein.  (NCBI Entrez Gene Database, 83483)
HTN3: MUC7
  histatin 3. This gene encodes a member of the histatin family of small, histidine-rich, cationic proteins. They function as antimicrobial peptides and are important components of the innate immune system. Histatins are found in saliva and exhibit antibacterial, antifungal activities and function in wound healing. [provided by RefSeq, Sep 2014] (NCBI Entrez Gene Database, 3347)
LRRC49: HNF1A, ONECUT1, UBC
  leucine rich repeat containing 49.  (NCBI Entrez Gene Database, 54839)
RASEF: UBC
  RAS and EF-hand domain containing. This gene is a member of the Rab family of GTPases that are involved in regulation of membrane traffic. The encoded protein contains an N-terminal EF-hand domain, a coiled-coil motif and a C-terminal Rab domain. A potential role as tumor suppressor has been indicated for this gene. [provided by RefSeq, Nov 2012] (NCBI Entrez Gene Database, 158158)
PDXP: ARRB1, HNF4A, MED23, UBC
  pyridoxal (pyridoxine, vitamin B6) phosphatase. Pyridoxal 5-prime-phosphate (PLP) is the active form of vitamin B6 that acts as a coenzyme in maintaining biochemical homeostasis. The preferred degradation route from PLP to 4-pyridoxic acid involves the dephosphorylation of PLP by PDXP (Jang et al., 2003 [PubMed 14522954]).[supplied by OMIM, Mar 2008] (NCBI Entrez Gene Database, 57026)

Collection: Pathway Commons Protein-Protein Interactions
